Gene set: HCC515
Species: Homo sapiens
Database: Harmonizome dataset DepMap CRISPR Gene Dependency
Link: https://depmap.org/portal/cell_line/ACH-000872
Set type: cell line
Association: gene-cell line associations by sensitivity of cell line to gene knockdown
Measurement: relative cell proliferation

Genes (444):
TMEM210, EXD3, STPG3, ABCA2, ENTPD2, PROSER1, SLC34A3, MAN1B1, DIRAS2, TOP6BL, UAP1L1, LHX3, PLPBP, QSOX2, TXNRD2, PAXX, AIFM3, UPB1, C8G, SYT12, RNF224, TRPV6, OR52N5, NRARP, DPP7,
CCDC116, CABP2, CCDC13, ZNF691, SIAH1, HPRT1, LCN12, RHOD, LCN8, GAL, LHX1, SAPCD2, GPANK1, OR6A2, THAP7, CPT1A, SIPA1, OR8K1, ZC4H2, LZTR1, SSNA1, DENND2C, SMARCA2, ACADS, TMEM61,
KRT71, ZNF445, ADK, SNX32, PELI3, CTSF, OR2T10, FBXO16, CAVIN3, STK31, MPPE1, LRP5, LCN15, ARHGAP23, LCN6, SDF2L1, LMAN2L, PPP3R2, CACNA1S, LRRC38, NACC2, CLTCL1, SFRP1, SLC6A17, CNNM4,
OR5B21, SOCS7, DCLK3, GPR179, CHI3L2, CCDC87, CCRL2, EGFL7, GP1BB, CXCL12, UBQLNL, RBM46, NPAS4, CHST10, UNC79, HAS1, WSB1, IL17A, ITGAM, SHROOM4, NIPAL4, CDK2AP2, SPMIP6, FBXO3, LY75,
POMGNT2, RASL10A, ASTL, PAFAH1B3, LAT2, SEZ6, TESMIN, MRGPRF, SAXO4, TUBA3E, PTCH2, LCN10, TBC1D2B, TSTD1, ACTL6B, SHCBP1, MOB3C, TMEM45A, SLC29A2, DPP3, TIE1, ZC3H12B, HDC, G6PC2, HAO2,
PRSS50, FAM20A, PFN3, PFKP, SP5, IGHMBP2, SLC4A11, UBL4B, OR10W1, MBD5, KCNU1, RNF121, NONO, TRIM27, MPV17L, ARMC8, CXCL17, NCR3LG1, PDE6C, PHPT1, FBXW5, KCNA3, MYEOV, RTN4R, KREMEN1,
TMEM108, PPP1R9A, PITPNM1, ACOXL, FBXO9, SMG9, RLN3, ASH1L, LRP4, PROM2, CKLF, OR2C3, RFX8, YBX2, RTL10, SLC9A2, OR5AC2, TMEM250, MAP3K11, RHO, HLF, CRYBB3, GALNT16, CAPG, RPE65,
KLK14, SSR4, MAGEA8, FTSJ1, SPATA31G1, TNFSF14, RBFOX3, KCNA10, NCK2, REG3A, HERC3, CEP170B, ADGRB3, STON2, TULP2, AP3M2, LINGO4, PFKFB2, NAP1L5, ITGB1BP2, DLG3, COL1A2, KDM7A, HOMER2, ERLEC1,
ST8SIA3, BCL2L10, HMGCS2, FOXA1, CHRNA4, ZNF382, NACAD, CDH18, CHRNA6, PGP, INPP5B, UPK1A, FAM181A, GPR88, DIPK1B, SLC39A5, TMEM273, SLC25A48, LIPE, GAST, SDCBP2, TRPM2, PLCXD2, C22orf39, PAGE1,
USHBP1, ALDH2, FAT4, TBC1D10C, HNF1B, MIB1, EGLN1, GLS, CCDC8, SLC22A23, IP6K2, ERICH4, ENTR1, UBE2D1, TBX1, CRIP1, KCNJ2, KMT2A, FAM13C, DEPP1, TFPT, RSPO2, FAM178B, SMLR1, KLHL12,
DDR2, MAS1L, CDR2, LDLR, OR8H3, BACE2, SEZ6L2, TNNI3K, LRFN4, SCARF2, CRYBA4, DIPK1C, CCDC183, INSIG2, CDC42EP3, BRMS1, TMED3, DMTN, PLPPR5, BECN1, DSP, SCARA3, OR9Q1, PLIN5, WDR47,
CCDC85B, RNPEP, ACKR4, YPEL1, ZDHHC24, LYPD2, MYO1G, CXCL5, CTSW, MMP19, IL18BP, LRRTM3, CHAT, PLA2G3, ENTPD1, INO80E, IFNA14, ZKSCAN7, ALKBH4, OR52B6, CST6, CNEP1R1, PROK1, SMAD6, CRYGA,
TBC1D8, INSC, AGL, PLAAT2, GNA11, MYL3, PSKH2, TSC2, CNIH2, ENTREP1, TEX15, TMEM120B, MFSD2A, OLFML2A, ENC1, PCP2, ZNF689, CASP10, SOWAHC, TMEM179, PKNOX1, AGPAT2, PRMT2IP, CATSPER1, FXYD3,
RBPMS2, WFDC1, MOB2, OR51S1, UBA7, SPG11, TRIM67, NEFH, STRN4, LCNL1, SPTBN2, CCL21, MT1G, OLIG3, ZSWIM2, RASGRP4, PXYLP1, PTP4A1, BPHL, ECRG4, NPDC1, RNF25, VAMP4, EFNA1, DDX4,
TCIRG1, RET, SLC5A5, BTBD6, TMCC3, UGT1A1, CUL4B, GLRX3, TMEM178A, CMKLR1, ZNF527, ATP6V0E2, FNDC9, PLEKHG2, DPYD, OR12D3, TEX44, TBC1D2, GZMK, SFRP4, ZFP91, HNRNPA0, OR9Q2, CNTNAP3B, CHAD,
TM2D2, RIPPLY1, SLPI, PLEKHF2, FKBP1A, JSRP1, FST, OR2G6, GLMN, RASSF4, MEN1, GPR148, CCNB1IP1, ACSM1, SLC36A2, MTARC1, CST9, NOTCH1, ARMC3, SLC2A3, RHOV, TEX47, CYSRT1, GPR152, COL12A1,
NPEPPS, CD82, STRA6, ABCC11, PXDN, KLF12, UBAC1, SLIT2, SMPD4, NACC1, ASCL5, GIPC2, OR51Q1, CA4, CATSPER3, PRODH2, ITK, CEP85, ISOC1, RASD2, ADORA2A, PRDM8, GCSAML, OR2M2, PGBD2,
GRB10, C17orf78, LYPD3, KLC2, PSPC1, PLBD2, MYH6, GSTM3, KLHL34, SYNDIG1, FAM170B, DLGAP3, MYO3B, CHCHD6, ZNF414, ZACN, CBLL1, SYP, CAGE1
